peptidyl-serine ADP-deribosylation (GO:0140290)
Homo sapiens, miEAA, GO Annotations indirect mature

microRNAs (3):
hsa-miR-130b-5p, hsa-miR-10a-5p, hsa-miR-1229-3p
